# Uterus Cyst MP:0009082

Organism: Mus musculus
Source: Enrichr library MGI Mammalian Phenotype Level 4 2024
Set type: genes associated with a phenotype
Resource: http://www.informatics.jax.org/

Genes (10):
Acsl4, Adamts1, Cav1, Cdc73, Chd2, Cyp11b1, Drd2, Esr1, Fshr, Hoxa10
